Choline catabolism
Rattus norvegicus, Reactome, Enrichment Map gene sets

Identifier: 10186041
Note: members projected from human orthologs

Genes (6):
Aldh7a1, Bhmt, Chdh, Dmgdh, Sardh, Slc44a1
